Organism: Mus musculus
Source: Gene Ontology annotations
Aspect: biological process
Evidence codes: IMP mutant phenotype

Genes annotated directly (1):
- Zmpste24 (zinc metallopeptidase, STE24): acts upstream of or within, IMP PMID:16079796

Further genes annotated to more specific terms (41):
Arl6ip5 Card9 Cd36 Clec7a Crhr2 Dusp10 Eif2ak2 Fas Foxm1 Foxo1 Gstp1 Hmgcr Igfbp6 Il1a Il1b Inava Klhdc10 Map2k1 Map2k2 Map3k20 Mapk1 Mapk3 Mapk8ip2 Mid1 Nbr1
Nod1 Nod2 Pbk Pdcd10 Ppia Prdx1 Qars1 Ripk2 Scimp Sema4c Stk25 Taok1 Taok2 Taok3 Tgfb2 Tlr4

GO term: regulation of stress-activated protein kinase signaling cascade
Any process that modulates the frequency, rate or extent of signaling via a stress-activated protein kinase signaling cascade.
Identifier: GO:0070302
Synonyms: regulation of SAPK signaling pathway; regulation of stress-activated protein kinase signaling pathway; regulation of stress-activated protein kinase signalling pathway
Parent terms: is a regulation of cellular response to stress; is a regulation of intracellular signal transduction
Regulates: regulates stress-activated protein kinase signaling cascade
Child terms with annotated genes: regulation of stress-activated MAPK cascade (39); negative regulation of stress-activated protein kinase signaling cascade (8); positive regulation of stress-activated protein kinase signaling cascade (26)
